Organism: Macaca mulatta
Source: Gene Ontology annotations
Aspect: biological process
Evidence codes: IEA electronic annotation

Genes annotated directly (2):
- HIPK1 (homeodomain interacting protein kinase 1): involved in, IEA
- HIPK2 (homeodomain interacting protein kinase 2): involved in, IEA

GO term: lens induction in camera-type eye
Signaling at short range between the head ectoderm and the optic vesicle that results in the head ectoderm forming a lens.
Identifier: GO:0060235
Parent terms: is a developmental induction; part of lens morphogenesis in camera-type eye
